Organism: Mus musculus
Source: miEAA, GO Annotations indirect mature

microRNAs (2):
mmu-miR-26a-5p, mmu-miR-335-5p

microRNA set: regulation of pentose-phosphate shunt (GO:0043456)
